regulation of heme biosynthetic process
Rattus norvegicus, Gene Ontology annotations

Any process that modulates the frequency, rate or extent of the chemical reactions and pathways resulting in the formation of heme.

Identifier: GO:0070453
Synonyms: regulation of haem biosynthesis; regulation of haem biosynthetic process; regulation of heme anabolism; regulation of heme biosynthesis; regulation of heme formation; regulation of heme synthesis
Parent terms: is a regulation of tetrapyrrole biosynthetic process
Regulates: regulates heme biosynthetic process
Child terms with annotated genes: positive regulation of heme biosynthetic process (3)
Aspect: biological process
Evidence codes: ISO sequence orthology

Genes annotated directly (1):
- Srrd (SRR1 domain containing): involved in, ISO

Further genes annotated to more specific terms (3):
Slc6a9, Mims2, Abcb7
